microRNA set: Roundabout binding (GO:0048495)
Species: Homo sapiens
Database: miEAA, GO Annotations indirect mature

microRNAs (100):
- hsa-let-7e-5p
- hsa-miR-1197
- hsa-miR-1224-5p
- hsa-miR-1238-3p
- hsa-miR-124-3p
- hsa-miR-1271-5p
- hsa-miR-129-5p
- hsa-miR-1324
- hsa-miR-1343-3p
- hsa-miR-141-5p
- hsa-miR-154-5p
- hsa-miR-182-5p
- hsa-miR-193a-5p
- hsa-miR-208a-5p
- hsa-miR-208b-5p
- hsa-miR-214-3p
- hsa-miR-218-2-3p
- hsa-miR-218-5p
- hsa-miR-223-5p
- hsa-miR-24-3p
- hsa-miR-2681-5p
- hsa-miR-26b-5p
- hsa-miR-3064-3p
- hsa-miR-3074-5p
- hsa-miR-330-3p
- hsa-miR-335-5p
- hsa-miR-3619-5p
- hsa-miR-3659
- hsa-miR-3667-3p
- hsa-miR-3690
- hsa-miR-412-3p
- hsa-miR-421
- hsa-miR-4254
- hsa-miR-4266
- hsa-miR-4291
- hsa-miR-4470
- hsa-miR-4505
- hsa-miR-4511
- hsa-miR-4530
- hsa-miR-4639-3p
- hsa-miR-4640-5p
- hsa-miR-4658
- hsa-miR-4691-5p
- hsa-miR-4695-5p
- hsa-miR-4713-5p
- hsa-miR-4714-5p
- hsa-miR-4722-3p
- hsa-miR-4722-5p
- hsa-miR-4726-5p
- hsa-miR-4751
- hsa-miR-4768-3p
- hsa-miR-4779
- hsa-miR-484
- hsa-miR-485-5p
- hsa-miR-5004-5p
- hsa-miR-5008-3p
- hsa-miR-511-5p
- hsa-miR-5193
- hsa-miR-541-3p
- hsa-miR-548aj-5p
- hsa-miR-548f-5p
- hsa-miR-548g-5p
- hsa-miR-548x-5p
- hsa-miR-570-3p
- hsa-miR-574-5p
- hsa-miR-5787
- hsa-miR-6077
- hsa-miR-615-5p
- hsa-miR-6165
- hsa-miR-629-3p
- hsa-miR-642a-3p
- hsa-miR-642b-3p
- hsa-miR-646
- hsa-miR-6508-3p
- hsa-miR-654-5p
- hsa-miR-660-3p
- hsa-miR-670-3p
- hsa-miR-6727-3p
- hsa-miR-6734-3p
- hsa-miR-6737-3p
- hsa-miR-6749-3p
- hsa-miR-6754-3p
- hsa-miR-6769a-5p
- hsa-miR-6769b-5p
- hsa-miR-6783-3p
- hsa-miR-6790-5p
- hsa-miR-6792-3p
- hsa-miR-6794-3p
- hsa-miR-6830-3p
- hsa-miR-6837-3p
- hsa-miR-6867-5p
- hsa-miR-6884-5p
- hsa-miR-7-5p
- hsa-miR-7152-5p
- hsa-miR-7157-3p
- hsa-miR-761
- hsa-miR-922
- hsa-miR-92a-2-5p
- hsa-miR-93-5p
- hsa-miR-96-5p
